Organism: Mus musculus
Source: Gene Ontology annotations
Aspect: biological process
Evidence codes: IEA electronic annotation; ISO sequence orthology

Genes annotated directly (2):
- Gabbr1 (gamma-aminobutyric acid type B receptor subunit 1): involved in, ISO; IEA
- Crh (corticotropin releasing hormone): involved in, ISO; IEA

Genes annotated directly: involved in, ISO (4):
- Crhr2 (corticotropin releasing hormone receptor 2)
- Ptgs1 (prostaglandin-endoperoxide synthase 1)
- Crhr1 (corticotropin releasing hormone receptor 1)
- Gck (glucokinase)

GO term: negative regulation of epinephrine secretion
Any process that stops, prevents, or reduces the frequency, rate or extent of the regulated release of epinephrine.
Identifier: GO:0032811
Synonyms: down regulation of epinephrine secretion; down-regulation of epinephrine secretion; downregulation of epinephrine secretion; negative regulation of adrenaline secretion
Parent terms: is a regulation of epinephrine secretion; is a negative regulation of catecholamine secretion
Regulates: negatively regulates epinephrine secretion
